Organism: Sus scrofa
Source: Gene Ontology annotations
Aspect: biological process
Evidence codes: IBA biological aspect of ancestor; IEA electronic annotation

Genes annotated directly (3):
- CYP46A1 (cytochrome P450 family 46 subfamily A member 1): involved in, IEA
- ARC (activity regulated cytoskeleton associated protein): involved in, IBA; IEA
- AGER (advanced glycosylation end-product specific receptor): involved in, IEA

Further genes annotated to more specific terms (13):
- ABL1 (ABL proto-oncogene 1, non-receptor tyrosine kinase)
- ADCY1 (adenylate cyclase 1)
- AKAP5 (A-kinase anchoring protein 5)
- APOE (apolipoprotein E)
- APP (amyloid beta precursor protein)
- C22orf39
- CHRNA7 (cholinergic receptor nicotinic alpha 7 subunit)
- EPHA4 (EPH receptor A4)
- EPHB2 (EPH receptor B2)
- FXR1 (FMR1 autosomal homolog 1)
- PTN (pleiotrophin)
- SQSTM1 (sequestosome 1)
- TYROBP (transmembrane immune signaling adaptor TYROBP)

GO term: regulation of long-term synaptic potentiation
Any process that modulates the frequency, rate or extent of long-term synaptic potentiation.
Identifier: GO:1900271
Parent terms: is a regulation of synaptic plasticity
Regulates: regulates long-term synaptic potentiation
Child terms with annotated genes: negative regulation of long-term synaptic potentiation (9); positive regulation of long-term synaptic potentiation (6)
